nevus
Homo sapiens, Harmonizome dataset GeneRIF Biological Term Annotations

Set type: biological term
Association: gene-biological term associations from literature-supported statements describing functions of genes
Measurement: association by literature curation

Genes (34):
- REXO6P (RNA exonuclease 6, pseudogene)
- PTCH1 (patched 1)
- GNAQ (G protein subunit alpha q)
- BRAF (B-Raf proto-oncogene, serine/threonine kinase)
- H2AX (H2A.X variant histone)
- KRT4 (keratin 4)
- XRCC3 (X-ray repair cross complementing 3)
- ABCB5 (ATP binding cassette subfamily B member 5)
- NRAS (NRAS proto-oncogene, GTPase)
- GJB2 (gap junction protein beta 2)
- PHLDA1 (pleckstrin homology like domain family A member 1)
- EZR (ezrin)
- FGFR3 (fibroblast growth factor receptor 3)
- NME1 (NME/NM23 nucleoside diphosphate kinase 1)
- CDKN2A (cyclin dependent kinase inhibitor 2A)
- BAP1 (BRCA1 associated deubiquitinase 1)
- S100P (S100 calcium binding protein P)
- CDK6 (cyclin dependent kinase 6)
- CCND1 (cyclin D1)
- NES (nestin)
- PRKAR1A (protein kinase cAMP-dependent type I regulatory subunit alpha)
- CLDN11 (claudin 11)
- CDH1 (cadherin 1)
- KIT (KIT proto-oncogene, receptor tyrosine kinase)
- MAPK1 (mitogen-activated protein kinase 1)
- HRAS (HRas proto-oncogene, GTPase)
- XRCC5 (X-ray repair cross complementing 5)
- PAX3 (paired box 3)
- RASSF10 (Ras association domain family member 10)
- GNA11 (G protein subunit alpha 11)
- AGER (advanced glycosylation end-product specific receptor)
- SUMO3 (small ubiquitin like modifier 3)
- IGF2BP3 (insulin like growth factor 2 mRNA binding protein 3)
- KRAS (KRas proto-oncogene, GTPase)
